Organism: Danio rerio
Source: Gene Ontology annotations
Aspect: biological process
Evidence codes: IBA biological aspect of ancestor

Genes annotated directly: involved in, IBA (4):
- zgc:162608 (zgc:162608)
- apoa1a (apolipoprotein A1a)
- apoeb (apolipoprotein Eb)
- apoa1b (apolipoprotein A1b)

Further genes annotated to more specific terms (5):
- spx (spexin hormone)
- angptl3 (angiopoietin like 3)
- angptl4 (angiopoietin like 4)
- yy1b (YY1 transcription factor b)
- angptl8 (angiopoietin like 8)

GO term: acylglycerol homeostasis
Any process involved in the maintenance of an internal steady state of acylglycerol within an organism or cell.
Identifier: GO:0055090
Synonyms: glyceride homeostasis
Parent terms: is a lipid homeostasis
Child terms with annotated genes: triglyceride homeostasis (5)
